chemical compound accumulation: decreased (L-isoleucine)
Saccharomyces cerevisiae S288C, Saccharomyces Genome Database phenotype annotations

Parent terms: is a chemical compound accumulation: decreased

Genes whose perturbation gives this phenotype (1):
- LEU4 (2-isopropylmalate synthase LEU4): activation, heterozygous diploid PMID:31231421
